# increased level of stress responsive gene mRNA during vegetative growth

Organism: Schizosaccharomyces pombe
Source: PomBase single-locus phenotype annotations

A cell phenotype observed in the vegetative growth phase of the life cycle in which the amount of one or more messenger RNAs that are normally expressed during a cellular response to stress measured in a cell is higher than normal (i.e. higher than observed in wild-type cells during vegetative growth).

Genes whose perturbation gives this phenotype (18):
- abo1 (ATPase histone chaperone Abo1): abo1delta (deletion, transcript expression level) PMID:26582768
- ago1 (argonaute): ago1delta (deletion, transcript expression level) PMID:22431512
- atf21 (Atf-CREB family transcription factor Atf21): atf21+ (wild_type, Overexpression, transcript expression level) PMID:17927811
- bag101 (BAG family molecular chaperone regulator Bag101): bag101+ (wild_type, Overexpression, cell growth assay) PMID:27966061
- clr4 (histone lysine H3-K9 methyltransferase (Suv39) Clr4): clr4delta (deletion, transcript expression level) PMID:31269446
- dcr1 (dicer): dcr1delta (deletion, transcript expression level) PMID:25543137; dcr1-SHSS (amino_acid_mutation, Not assayed or wild type, transcript expression level) PMID:22431512
- eca39 (branched chain amino acid aminotransferase Eca39): eca39delta (deletion, transcript expression level) PMID:22992726
- ecl1 (extender of chronological lifespan protein Ecl1): ecl1+ (wild_type, Overexpression, transcript expression level) PMID:22212525
- ecl2 (protein Ecl2): ecl2+ (wild_type, Overexpression, transcript expression level) PMID:22212525
- ecl3 (protein Ecl3): ecl3+ (wild_type, Overexpression, transcript expression level) PMID:22212525
- pht1 (histone H2A.Z-like protein Pht1): pht1delta (deletion, transcript expression level) PMID:24957674
- ppr10 (protein Ppr10): ppr10::KanMX6 (disruption, Null, transcript expression level) PMID:27886462
- rdp1 (RNA-directed RNA polymerase (RDRC) Rdp1): rdp1delta (deletion, transcript expression level) PMID:22431512
- ssu72 (RNA polymerase II CTD phosphatase Ssu72): ssu72delta (deletion, transcript expression level) PMID:31269446
- swd22 (Set1C-histone-H3K4 methyltransferase complex subunit Swd2): swd22delta (deletion, transcript expression level) PMID:31269446
- xap5 (splicing factor, xap-5-like protein): xap5delta (deletion, transcript expression level) PMID:24957674
- yta12 (m-AAA protease Yta12): yta12delta (deletion, transcript expression level) PMID:21354177
- zrt1 (high-affinity Zn(2+) transporter Zrt1): zrt1-W141->stop (partial_amino_acid_deletion, Not assayed or wild type, transcript expression level) PMID:18203864

Identifier: FYPO:0002664
Synonyms: increased level of cellular response to stress responsive gene mRNA; increased level of stress response gene mRNA during vegetative growth; increased level of stress responsive gene RNA during vegetative growth; increased level of stress responsive gene transcripts during vegetative growth; increased mRNA level of stress responsive genes during vegetative growth
Parent terms: is a increased RNA level during vegetative growth; is a altered level of stress responsive gene mRNA during vegetative growth
